Compounds and their targets, DGIdb
Organism: Homo sapiens

PMID27774824-Compound-Figure9Example2up: JAK3 (TTD); TYK2 (TTD); ABL1 (TTD)
Imidazo[4,5-c]pyridine derivative 2: JAK3 (TTD); TYK2 (TTD); PTK2B (TTD)
Imidazo[4,5-c]pyridine derivative 1: JAK3 (TTD); TYK2 (TTD); PTK2B (TTD)
PMID27774824-Compound-Figure11Example1up: JAK3 (TTD); TYK2 (TTD); PTK2B (TTD)
Aminotriazolopyridine derivative 1: JAK3 (TTD); TYK2 (TTD); PTK2B (TTD)
R348: JAK3 (TdgClinicalTrial)
TASOCITINIB: JAK3 (TdgClinicalTrial)
TRICETAMIDE: JAK3 (inhibitor; ChEMBL); JAK1 (inhibitor; ChEMBL)
R-333: JAK3 (inhibitor; ChEMBL); SYK (inhibitor; ChEMBL)
DECERNOTINIB: JAK3 (inhibitor; ChEMBL, GuideToPharmacology, JAX-CKB, TTD, TdgClinicalTrial); JAK2 (inhibitor; GuideToPharmacology); JAK1 (inhibitor; GuideToPharmacology, JAX-CKB)
WHI-P131: JAK3 (inhibitor; ChEMBL, JAX-CKB)
LEPZACITINIB: JAK3 (inhibitor; GuideToPharmacology); JAK1 (inhibitor; GuideToPharmacology)
CEP-33779: JAK3 (inhibitor; GuideToPharmacology); JAK2 (inhibitor; GuideToPharmacology)
COMPOUND 8L [PMID: 36053746]: JAK3 (inhibitor; GuideToPharmacology); JAK2 (inhibitor; GuideToPharmacology); JAK1 (inhibitor; GuideToPharmacology)
COMPOUND 19A [PMID: 24359159]: JAK3 (inhibitor; GuideToPharmacology); JAK2 (inhibitor; GuideToPharmacology); JAK1 (inhibitor; GuideToPharmacology)
BUTINOLINE: JUN (DTC)
SERGEOLIDE: JUN (DTC)
BRUCEANTIN: JUN (DTC)
NEOCHAMAEJASMIN A: JUN (DTC)
IRISOLIDONE: JUN (DTC)
HOLACANTHONE: JUN (DTC)
SODIUM SELENITE: JUN (DTC)
2-MERCAPTOPYRIMIDINE: JUN (DTC)
CARBOXYMETHYL-TRIMETHYL-ARSONIUM: JUN (DTC)
COPPER CHLORIDE: JUN (DTC)
(-)-CAMPHOR: JUN (DTC)
GO-Y015: JUN (DTC)
BENZENETHIOL: JUN (DTC); HSPB1 (DTC)
RETINYLRETINOATE: JUN (DTC); RARA (DTC)
T-5224: JUN (TdgClinicalTrial)
OXAPIUM: KAT2A (DTC)
SIMAZINE: KAT2A (DTC)
FRAXINE: KAT2A (DTC)
CHLORISONDAMINE: KAT2A (DTC)
TRIMETHIDINIUM: KAT2A (DTC)
HYPERFORIN: KAT2A (DTC); NR1I2 (agonist; GuideToPharmacology); TRPC6 (activator; GuideToPharmacology)
N-ARACHIDONYL-γ-AMINOBUTYRIC ACID: KAT2A (DTC); POLK (DTC); VDR (DTC)
METHOXYARACHIDONOYL FLUOROPHOSPHONATE: KAT2A (DTC); VDR (DTC)
MERSALYL: KAT2A (DTC); VDR (DTC)
PD-118057: KAT2A (DTC); VDR (DTC); KCNH2 (activator; GuideToPharmacology)
